Organism: Sus scrofa
Source: Gene Ontology annotations
Aspect: biological process
Evidence codes: IEA electronic annotation

Genes annotated directly (1):
- TRPM4 (transient receptor potential cation channel subfamily M member 4): involved in, IEA

GO term: membrane depolarization during Purkinje myocyte cell action potential
The process in which Purkinje myocyte membrane potential changes in the depolarizing direction from the negative resting potential towards the positive membrane potential that will be the peak of the action potential.
Identifier: GO:0086047
Parent terms: is a membrane depolarization during cardiac muscle cell action potential; part of Purkinje myocyte action potential
